MRM1 (Homo sapiens): relations recorded in MSigDB transcription factor motif sets

MRM1 has its expression controlled by ELK1; MYC; NR3C1; PAX4.